GO term: neuron cell-cell adhesion
Species: Canis lupus familiaris
Database: Gene Ontology annotations
Description: The attachment of a neuron to another cell via adhesion molecules.
Identifier: GO:0007158
Synonyms: neuron adhesion; neuronal cell adhesion
Parent terms: is a cell-cell adhesion
Aspect: biological process
Evidence codes: IBA biological aspect of ancestor; IEA electronic annotation

Genes annotated directly (1):
- ASTN1 (astrotactin 1): involved in, IBA; IEA

Genes annotated directly: involved in, IEA (4):
NLGN1, ITGAL, ASTN2, CDK5R1
